# HSP90AB1

Organism: Homo sapiens
Source: Harmonizome dataset Pathway Commons Protein-Protein Interactions
Set type: interacting protein
Association: protein-protein associations from low-throughput or high-throughput protein-protein interaction data
Measurement: association by data aggregation

heat shock protein 90kDa alpha (cytosolic), class B member 1. This gene encodes a member of the heat shock protein 90 family; these proteins are involved in signal transduction, protein folding and degradation and morphological evolution. This gene encodes the constitutive form of the cytosolic 90 kDa heat-shock protein and is thought to play a role in gastric apoptosis and inflammation. Alternative splicing results in multiple transcript variants. Pseudogenes have been identified on multiple chromosomes. [provided by RefSeq, Dec 2012] (NCBI Entrez Gene Database, 3326)

Genes (2948):
NPEPPS, MAPK15, PCF11, OTOP2, GLA, ARHGEF1, RAC1, UPF2, HRNR, RPS6KB2, RCBTB2, PRDX2, SYNE1, DHX15, MUSK, VRK1, NIPSNAP2, NME2, SLFN11, PRKACB, ATG4A, PTBP2, RBM4, SPEN, SNRPD3,
ZMPSTE24, DDX5, DLST, RBM3, FHOD1, GRAMD1A, KBTBD6, MGMT, TPX2, EHD4, HBG1, PARP4, VPS18, VPS33B, RALY, PRKCE, KRT6A, MRPS26, LMAN2, GRK4, GAR1, TCERG1, KPNA1, HSP90AB4P, TACSTD2,
SNRPA1, MAP3K11, RBM39, ASB6, RAG1, RAP2C, TIMM23, CLK2, KIF5C, TTBK2, NUDT21, WEE1, RBM17, MYO6, UNC45A, NOM1, AZI2, DTYMK, SNW1, POLDIP2, MDM4, YEATS4, PLIN3, PPP2CA, WDR11,
NRG1, OAT, BCL7C, G2E3, COA6, RAP1B, DHRS2, GRK2, SCYL2, EXOSC6, VASP, KRT8, CEP97, DDX1, RPL19, PSMC6, YARS1, ULK3, CEP76, COPG1, CKS2, PPP6R3, CNOT6, AMOTL1, PRKACA,
PRPF19, PEX19, TNIK, MAP2K5, PRKCZ, ARPC2, VTA1, PSMD2, GM2A, ACTN4, H2BC14, EFNB1, CHMP2A, CDKN1C, CLTA, ANAPC2, CILK1, H2BC3, CHUK, NCOA7, ISG15, MRPS27, KIF21A, ABCF1, FBXO22,
WAPL, FOXK2, EIF3L, SART3, BABAM2, KRT9, H2AC20, RPTN, ITSN2, NPR2, SAR1B, ERP29, DNAAF9, TUBA1C, NAP1L4, ERBB2, ITPK1, HTT, DNM3, PUM1, TNFRSF14, NTRK1, BTK, INTS6, ACADM,
SEC61A1, BAZ1A, RFC2, RPL14, CS, RPL26L1, TM9SF2, KRT14, NCBP1, TTN, ACTB, PUM2, CLK3, ECT2, SF3B2, KSR2, GSPT1, DST, LARP4B, IKBKB, POLR2B, AMHR2, RIPK1, RAI14, CENPF,
EXOC7, PRKG2, SEC24B, YWHAE, EIF4H, GNAI2, DAGLB, AHNAK, PRKAR1A, FERMT3, DGKZ, APOBEC3B, RPL10L, AGL, CHLSN, CDK12, CDIPT, PEBP1, ECD, ZYX, TBC1D2B, SPTAN1, FMR1, USP10, SHROOM3,
NOS2, SRSF5, RAB15, SPTBN4, S1PR5, JAK2, RNMT, FIP1L1, DHX57, RFC5, DDX27, SERBP1, DIDO1, SMARCC1, ANKRD49, H1-6, IRAK1, QPCT, ARHGEF11, YWHAZ, TRIM25, UCHL5, LIMS1, MMS19, RPS4Y1,
GSTM1, NOC3L, EPHA2, CLP1, EIF4B, RBL1, UBE2M, ADD3, HNRNPAB, RPS6KA3, ATP6V1A, SARS1, NUP210, PTK6, PLK3, DHRS7, METTL13, L1RE1, MAFG, GFAP, BYSL, POFUT2, IRAK3, ZC3HC1, HSPBP1,
SCFD1, H2BC18, ZNF510, RPL5, TIMM44, SYK, NUAK1, HBS1L, PDGFRB, MAP3K4, AGK, KBTBD7, HSPA5, RPL27A, AHSG, DSC2, TGM3, CYCS, ACVR1B, DENND3, RAB5C, CAV1, ABCD3, WDR5, BLM,
RXRB, PPP2R2D, DDX20, CPSF6, GLUD2, AP2B1, NIP7, TMPO, NOLC1, PARVB, PPP2R1B, PPP1CA, HIP1, RBMX, AFF3, PDIA6, MOB1A, BCAR3, WDR18, KLHL32, EXOC2, NFRKB, TPM2, TYK2, EPHA4,
MORF4L1, SNAPC4, ATP5PD, ETF1, RPL6, PPID, HSPA1L, PCGF3, ACOX1, SOCS6, RAN, USO1, H2BC17, PKP3, KRT18, RPL12, ALAD, H2AZ2, RAB2B, MAP4, UMPS, SNRPF, UBE2S, MORF4L2, SNHG32,
NF1, SGK1, LARS1, PKN3, CPT2, CLPP, NQO1, CSDE1, GNAL, SLC2A1, ZBTB17, MSH2, SPG7, EIF5AL1, PRKCI, TNRC6A, SEC63, PGM2, CSNK1D, SUPT16H, FNIP1, HSP90B1, CTNND1, ARMC5, TRMT1L,
CCT6A, PSMD11, MASTL, ATP5MK, GNAT3, PSTPIP2, CAMKV, CKAP4, PTPN1, DYRK2, GPI, RPL18A, PRMT5, GYS1, RPL13, EEFSEC, KYNU, ARFGEF2, TNPO2, CNN3, MCM2, TAF5L, TRIM7, LIMK2, HSPA9,
MAGEE2, EEF1A1P5, ALDH18A1, UTP18, RANBP2, COPB2, PRKAR2B, EXOSC4, ATP2B2, ACVR2B, DDX51, HADHB, DNM1L, SREK1, CAMKK1, ACACA, TRIM45, MRPS14, EPB41L3, MVP, PAXIP1, CCNH, NME1, TUBG1, KLHL13,
CDC37L1, PSKH1, AIFM1, SETDB1, EGFR, MKI67, VPS45, RBBP6, PYGL, CDK11A, FOXP2, PRMT1, RAB21, LMNB2, ARL8A, EIF2D, MYO1E, WWP1, LATS2, ATG7, NOP56, SRSF4, DEPDC7, STUB1, CCNE1,
NR1I3, WNK4, PPA1, SEC24A, CAPZA2, RPLP1, SGPL1, ATP6V1H, ATAD3A, EEF1A1, NHERF1, ERH, NFKB1, SETX, NUP205, SDHA, MAST2, MAPRE1, PCK2, JCAD, TECR, DPYSL2, NEK1, AMOT, FES,
SERPINB3, PPIF, SRP14, GTPBP4, PWP1, UBE2Q1, MRPS18B, UBE2N, CSNK2B, GPC6, SRC, HTATSF1, RFWD3, GLS, RACK1, RPS6KA2, FLCN, PELO, GPC4, FKBP6, PPM1B, GALK1, FAF1, CYRIA, ZCCHC8,
RAB1A, AAMP, PDCD6IP, HNRNPF, FH, CBX3, NR2F2, PTPN11, SGK2, GLUD1, UBE4B, POGZ, NR3C1, LANCL1, RCN2, BRAF, CSNK2A2, LBR, OGDHL, FYN, BSN, DCPH1, TBKBP1, ENC1, KLHL38,
TEAD2, GSDME, IQGAP1, KHDRBS1, RBM15B, PTPN23, FER, ANAPC1, TARBP2, MAD2L1, UBB, RBMXL2, MYO3B, ATP2A1, LAS1L, TUBB4A, RPS28, CIZ1, CCNE2, PFDN2, EXOSC2, ERRFI1, SNRNP27, TTLL12, NDUFA5,
METTL22, ACAD11, FBXL8, DDX21, NUAK2, IGHM, NRDC, SCAMP3, SGK3, DDB1, SLC37A4, POLR3D, HLA-DRB5, EEF1G, S100A6, VCP, TSSK6, SRPX, KIFBP, RADX, ARPC4, MAP3K5, ZNF326, CAPNS1, CALU,
BBX, DHX30, EIF4A1, VPS41, DHX16, UBL5, KHNYN, CCDC47, RAB2A, MYL6, ZNF74, PHB2, TUFM, GID8, HIP1R, RBL2, PPIA, SNX4, SMC1A, SNX2, REV1, FBXO28, PPARD, KLHL23, RYR2,
ACTG1, RHOBTB1, EPHB4, OXSR1, CALCOCO2, KCNS3, PPP3CB, MAIP1, ANXA2, RAB11FIP5, HDLBP, PRKG1, GRSF1, CORO1B, GGH, LCK, EEF2, OPA1, KHSRP, KRT6B, XPO4, MARK2, ZNG1F, SCFD2, MAPK1,
LATS1, GOT1, FBXL13, ATP2A3, LPCAT1, ILF2, TRIM32, SRPK3, ALYREF, FIS1, PIK3C2A, DAPK3, DAP3, MAP2K3, NDUFA13, S100A2, PDCD10, MED12, LAMP1, TUBAL3, FOXK1, SMARCAD1, LAD1, IGF1R, GNAO1,
MLLT3, AP3D1, LUZP1, GIGYF1, GARS1, EIF2S3, QARS, HSP90AA1, FERMT2, EPS15L1, LRRC59, MTREX, MACROH2A1, MYH14, IPO9, NADSYN1, ABHD12, RTN4, TPM4, EIF4G3, HNRNPU, XRCC4, CARS1, SRPK1, FUBP1,
GMDS, ESYT2, SRSF1, NKRF, EWSR1, PSMD1, PCM1, NCOA5, MRPS11, IRAK2, TOMM34, DBT, RBM22, RNH1, MAPT, HSDL2, PSMD12, ALDH2, TUBB8, ANK2, FUBP3, TAB3, CABLES2, SEC24C, GULP1,
FASTKD4, IVNS1ABP, IGF2BP2, INPPL1, LARP7, MYCBP, PRCC, RPL15, RTCB, CSNK2A1, RNF32-DT, NCSTN, MTA2, PTGES3, LRPPRC, PRKX, ALG1, AXL, DARS2, SUMO2, UBASH3B, MRPS17, MAP4K4, DCD, SPINDOC,
EIF3E, LMAN1, LARP1, SF3B4, TTI2, PPP2R1A, LRP11, RAD23A, MED12L, DNAJB1, CANX, AP2M1, SIM2, H2AC12, NUP107, HMGA1, GPRC5A, EIF3F, UPF1, CAND1, MMRN1, ATP6V1G2, QPCTL, DCAF1, DDX24,
DLAT, NXF1, ZBTB49, AKAP5, ARHGAP1, RPAP3, CCAR1, KTI12, KLHL25, MTOR, POLR2A, DOCK7, CSTB, GTF3C2, DHRS7B, PSMA7, TBX22, ATP5PB, CXXC1, TRIM73, ST13, KARS1, RPL22, KIF27, BZW2,
RASSF1, FAM120A, WDR33, FGR, TANK, NDUFS3, MOV10, GNAI3, EPHA1, YBX3, CUL4B, EIF2S1, LSR, TSSK3, CALR, DDX39A, SPIN3, HEXIM1, MARK1, RPL24, PAWR, EEA1, BCAR1, USP19, BUB3,
RPS2, RNF19B, VDAC3, CSTA, PGAM4, SMARCA5, MAP1LC3B, SUN2, RPL8, GTF3C5, PRKAR2A, IMPDH2, WDR6, HBD, GNB4, RPL3, H2BC12L, SQSTM1, H2BC13, PPM1D, PPA2, COPG2, GNL3, SEC61A2, SMU1,
PAK1, SOS1, COPRS, ZBTB7C, MTA3, CDK5RAP2, USP15, SARNP, PGAM2, PRKACG, PRKAA2, NUP93, DRG1, RANGAP1, TP63, SSR1, RBM34, THRAP3, TRIM29, PI4KA, NUP98, RPL23, EPHX1, FBXO25, TUBGCP2,
MAP2K1, ELF2, RPS6KA1, SLC7A5, NFKB2, SLC25A13, NBR1, XRCC6, DKC1, SEC61B, VAMP8, CAMK1G, GTF2IRD2, CAPG, PMVK, NR2F6, CDC20, MDM2, ACTR1A, KRT85, ARPC1A, BRD4, WBP4, CHORDC1, GEMIN5,
ZBED4, DYNC1I2, PKP2, ELMO2, SLC3A2, PRKAB1, GIGYF2, ATAD3C, HBA2, PLRG1, HEATR1, SMARCD1, BRD7, HMGB2, FKBP1A, TAF12, UBA5, CAPZA1, ALK, SMC2, CCNT2, SEC16A, CSNK1E, CLIC1, NUDT16L1,
IFIT1B, PRKCB, PTS, TUBA3C, CYP17A1, SKP1, PARP1, RPS9, DET1, TLN2, SDHB, EPS15, SNX3, ANP32B, RRP1, SYMPK, CLIC4, RPS6KA6, DOCK8, CEP250, SF1, COPS5, KLHL26, ANKHD1, PPAN,
ANXA3, ATP1B3, LGALS3, LRRK2, SFN, FGFR3, RRM1, RPL36AL, USP9X, C1QBP, SLK, HP1BP3, STK38, SDF4, KRT1, PGRMC1, DDR1, FTSJ3, ZNF207, VAPB, ACTL6A, TKT, MELK, KLHL12, RPS18,
WDR43, PLOD1, PDIA4, ATP5F1C, ANXA6, IGF2BP3, RASSF5, BCAP31, SH3RF2, RPA1, EIF3H, EIF4G1, WIZ, LRRFIP2, KLHL36, RPS26, DES, LNX1, ERBB4, CCT7, PIM3, HEBP2, KDM1A, ATF2, NANS,
AUP1, FLNC, PHB1, MCCC1, TTC4, ZBTB20, PRPF3, MBD3, MAP4K2, PSMA1, KRT82, YWHAG, AGO1, USP48, ARGLU1, HIPK1, CAD, CDKN2AIP, PLCE1, CSTF3, DIAPH1, GNB3, ALDOA, TYRO3, DDOST,
PRPF39, EIF2AK1, CHTOP, VDAC2, DNAJC11, STK16, DMRTA1, BCAS2, RPL13A, CUL3, H2BC7, C8orf33, CHERP, PSMD7, ATP2B3, CTPS2, ADRM1, SNTB2, KMT2D, YWHAB, LSM3, IPO5, SUMO3, FOXM1, CTSA,
POT1, RBM7, MLEC, CPNE1, RPS19, VCL, PKP1, TRRAP, ARCN1, CUL1, DDX42, ALDOC, TMEM94, RANBP1, ROCK2, ILF3, PRDX4, TGFBR1, MAP1S, EBNA1BP2, PKLR, EPDR1, DHCR24, POLR1F, STAT5B,
NOP2, SHMT1, DTX4, ENO1, ACTBL2, TXN, SAG, COPS6, PPP1R12A, AGO3, PSMD9, HUWE1, CYP2C8, CFL2, INTS1, INSRR, ANAPC7, NCKAP1L, GNB1, PPP1CB, GSTK1, EPHB2, NONO, TCOF1, CPSF2,
DNAJC13, GLMN, CPSF1, ARPC3, CALD1, NSUN5, ZC3H4, GRK5, CD59, GP1BB, RPL13AP3, XPOT, GPN1, DDX3Y, NDUFA8, DOCK1, ATP2B1, RFC3, GSTM3, PPP2R5C, IDH1, PKMYT1, AP1B1, ARF1, PRKY,
PREB, ATM, SERPINB12, SRSF2, SEC23B, RPS14, SNRNP40, FAR1, PPL, EIF3M, MCF2L, SLC34A1, U2AF1, H1-0, PKM, YY1, NR1I2, VAMP3, STRAP, KRT2, SLC39A7, FXR2, AGPAT5, RNF111, PRDX3,
ILKAP, PRKAA1, ACTR2, ARRB2, OLA1, KCNA5, LETM2, H2AC14, RPS8, HDAC1, GTF2I, DNAJB2, RTRAF, SRP9, TXNDC5, TENM3, CSNK1G3, EIF3B, VDAC1, DOK7, FKBPL, ERLIN2, LEO1, BAG2, FEN1,
HNRNPUL2, MARK4, RPL30, WDFY3, ITGA5, MED4, HSP90AA4P, DYNC1H1, PIN1, TARDBP, RPS6KA4, FRYL, LDLRAP1, AURKB, PCBP3, MYCBP2, NLK, LRRK1, LYPLA1, SSR3, DSC1, HDAC2, DUT, OCIAD2, CEBPE,
DYRK1B, ARHGAP21, HECTD3, SLC25A22, POLR1A, STK33, IQGAP2, SF3A2, MLH1, DCK, ETV6, HPRT1, CHCHD3, GRB2, TNKS, EIF2B4, ALB, RBBP5, SHC1, NEDD4, BZW1, RPS13, ABCD1, IGKV1-5, S100A16,
PLEC, SNRNP70, HERC6, HLA-DRB4, AKAP19, PPFIA1, EEF1D, FTO, ECH1, PSMB5, KIDINS220, MED16, TPI1, POLR1C, EIF2AK4, MDH1, ERAL1, LAMB2, COQ8A, ACTC1, BID, CDKN1A, B2M, H2BC15, SDC3,
RPS25, PRKAB2, LMNB1, POLD1, NDUFAF3, G3BP1, ITGB1, GABARAPL2, C2CD5, PPIH, STOML2, CNOT11, SLC25A1, ANKFY1, CDK14, UBD, ACSM3, RANBP9, PRKCD, BASP1, CTPS1, EIF4EBP1, SREBF1, SUMO1, SYNCRIP,
AZGP1, LYPLA2, PDLIM7, AIMP1, MCM6, CARD10, PLS3, COPS4, CCDC117, RAB6A, EXOC3, AMPD1, FBXO34, ELOC, RING1, SERPINH1, PTK2B, NBN, LMO7, H2AJ, TMX1, RPS15A, SEC31B, HACL2, DDX17,
KDELR2, ABCE1, MAGED2, RPL38, PEF1, CDC37, NIBAN2, PNKD, HSPH1, SPATA7, JUP, PSMA3, NCKIPSD, SRSF6, EPRS1, PIP4K2C, ATP5PO, ACOX3, OSBPL8, MRPL19, MRPL43, CDK4, TRIM36, RANBP6, EEF1AKMT3,
MLLT11, WSB2, KLHL14, CD44, PIK3R4, HSPA8, ITGA2, CCND1, PDCD6, GOLGA7, RAF1, TADA2A, DMPK, RPL36, FLOT1, PUF60, STAG2, MAP3K14, FBL, SHOC2, NUP62, FAT1, DNAAF4, KRT27, AKAP7,
GOLGA4, ADAMTSL4, MAP1LC3A, RNF2, NEK9, KRT73, RPSA, PHKA2, RPS3A, RAC2, NEK11, MAX, MARS1, PGRMC2, HIRA, ITGB2, SH3BP1, EIF5B, AKAP1, ATP1A1, LYPLAL1, FBXL3, VAPA, GOLGB1, ANLN,
CPNE3, GRWD1, FARSB, SACK1A, SRSF11, MACF1, TIMM21, COX5A, SRSF10, BLVRB, DDX23, AIRE, VAT1, ASB3, EIF3D, RPS16, UBN1, DFFA, DHX9, HNRNPDL, H2BC21, LMNA, S100A8, TIA1, LIN7A,
TRIM74, RAPSN, RAB39A, PPARG, YWHAH, TRIM49, COX17, CDK2, LTV1, RPS10, PCBP2, TPM1, CLNS1A, HSD17B4, COX4I1, ATG16L1, SLC25A3, XPNPEP3, H2AC13, ROCK1, BRIX1, MLLT1, NDUFS1, MAPK14, RPLP0,
CKS1B, SEC23A, THAP4, TSLIG3B, FKBP4, FAM91A1, NELFB, NR4A1, BRD3, VCAM1, HNRNPA2B1, FASN, PGK1, ACIN1, RPS24, RPS5, PRPF40A, TIMM9, CBLB, HDHD5, GRB7, BCR, PSMC4, TUBA4A, NR3C2,
SPR, GAPDH, RIN2, PCBD1, STK32C, SDAD1, ORC3, CAT, SLC16A1, CTSD, SNUPN, HSPA2, SYNJ2BP, OTUB1, TRIM41, CLPB, SCAP, CUL4A, TIE1, GFPT2, PAIP2, DSG1, MPRIP, MRPS25, DCTN1,
PTBP1, NUDCD2, PPP1CC, NKTR, RAP2B, MBNL1, KCNG1, RNF17, GTF3C4, LLGL1, HAX1, CDK6, H2AC21, SLC25A6, PRPF31, SEPTIN7, ELOB, ATXN10, RFC4, IPO8, PIK3R3, TMED9, ARAF, EMD, STK38L,
DNAJC7, FHL2, STK10, BAG3, TANC2, ATXN2L, KLHL29, SLIRP, ACAA1, ROR2, CHEK1, TNPO3, DDX19B, P4HB, EIF5A2, AARS1, EP300, SPTLC1, VGF, BCL2L2-PABPN1, SFXN1, USP39, KRTCAP2, GFPT1, SRRM1,
SCCPDH, KRT17, CKB, STARD13, MAPRE2, PPM1A, ANXA5, RGS6, EIF4A2, URI1, PRPF4, EIF3I, HES4, GSK3A, SF3A3, EEF1A2, RBM28, RHOA, PSMA4, AKT2, F7, MAP1A, LSM2, DHX8, TGM1,
HSPA4L, NME2P1, CEPT1, STAU1, PCCA, PFKL, TMED2, PGAM5, NUP155, CFL1, AURKA, STOM, TMED10, POTEKP, ATIC, CAPN2, ESR1, PLS1, KNL1, CTNNA1, FLNA, GART, DNAJA4, TRAP1, NUP153,
APEH, H1-10, RPS21, NAP1L1, MAP7, KRT24, PDHB, HBZ, SPSB3, TUBB4B, ENGASE, HELLS, PPP3CA, BOLA2, EIF4A3, ADK, ANP32A, LRRC40, SIK3, CSN2, HLA-DRA, NFKBIB, H2AC25, VBP1, PES1,
ANXA1, C10orf90, RFX1, PGAM1, KLHL1, FBXL2, ALG3, RCC2, DDX6, KIT, PALM2AKAP2, DPM1, TSR2, TNK2, RNF10, PRR4, SLC25A5, CDK3, MOS, PABPC3, RNPEP, SLC25A10, XRCC5, TP53BP1, TMOD1,
VPS33A, SARS2, FBXW11, KRT75, PSPC1, IK, MYO1B, CLPX, PRKDC, RSRC2, KRT76, NFKBIE, MCM4, KRT7, POLR3E, DDX39B, GTF3C3, TOMM70, BAG6, NSMAF, NUP88, NDC80, RPS29, PRKD2, GSTP1,
ABLIM1, XPO5, MAP3K3, DICER1, SRSF7, RIPK3, NAA38, PUS1, WBP2, DHX36, MAP3K9, HTR7, TRPV4, PPP6C, INTS13, DNM2, NHERF2, CAMK1D, TLN1, CRKL, HAT1, PSMA2, IKBKE, GABARAPL1, EXOSC1,
IGHG2, ENAH, ACOT8, ALPK1, POTEE, KLHL15, TSSK2, HSD17B12, BMP2K, PINK1, GRPEL1, GTPBP1, RPS3, FBXO27, HSPA4, OCRL, DCUN1D1, EIF3K, BCLAF1, LGMN, TRIM56, GLRX3, WDR77, AKT1, SNRPC,
TUBB3, CDC23, SUPV3L1, BUB1B, CHD3, CHP1, BTAF1, TTC9C, EDC4, PACS1, SRP72, FBXL14, SCIN, LIMK1, TNFAIP2, MAD1L1, EXOSC3, PAN2, GNA13, CYP4Z2P, SRP19, DYRK1A, RPS20, UCK2, RGS11,
GMPS, RAB11A, FLG2, USP26, OSBP, RPL34, KRT80, TPP1, NYNRIN, GNA12, SACS, RPS12, ARHGAP4, USP24, ELAVL1, EIF4E, EXOSC10, RGS9, RAE1, NCOR2, THOC2, RELA, COASY, RAD18, WDR36,
AR, TUT4, COL8A1, PICALM, RAB40A, SF3A1, CDC16, PSMB1, SPSB1, SUB1, MTHFD1L, SRPK2, PIM1, YAE1, GANAB, SGTA, APOE, ATP2B4, DNAJB6, ATG3, FBXW7, HLTF, PCNT, CNOT1, NUP37,
MTHFD1, CCT3, LGALS1, ITGB4, ATP5F1D, HNRNPCL1, ETFA, ASNS, CSF1R, TCF25, ZC3H18, PDIA3, ASPH, CYFIP2, PURA, ACTN2, CYB5R3, S100A10, CARD9, AP2A1, TIMM50, HYOU1, RIF1, DDX46, KIF11,
ABLIM3, MAP3K2, RARS1, PYCR1, ARHGEF7, WASL, BMPR1A, RPL28, SFXN3, TP53, SMYD3, CHCHD6, RDX, LPCAT2, H2BC11, SPTBN1, HLA-B, KCNH2, UBA1, HSP90AB2P, CD2AP, TBK1, HNRNPL, TRIM17, PARVA,
CBX5, SIK2, NIPBL, H4C6, CCNJ, HIF1A, NEXN, CCDC124, LIMA1, NACC1, PDE4A, LENG9, AP1M2, DDX50, TUBA8, PNP, GATAD2A, H3-3A, AP2A2, SSBP1, CCDC85C, GRK3, RNF130, RPL7A, AFG2A,
SAFB2, IRF2, NOP10, PCGF6, NUMA1, AP3B2, WDR48, TRA2A, PRPSAP2, SNX12, VPS36, CDC73, SSRP1, EHD1, CABLES1, TMEM33, MAP4K5, ASAH1, TEFM, CRK, WDR1, APMAP, PPT1, AICDA, STK32B,
USP50, LSM14A, CYB5B, BAG4, LCP1, AHSA1, DYRK4, EIF6, ZNF676, GSK3B, ACTA2, UBE2L3, POGK, SFI1, BEND5, NOMO1, C3, NELFCD, EIF3J, MET, NCAPD2, VAV2, CUL2, TYMS, CDK11B,
EIF2S2, PABPC4, RPL4, TP53RK, SLC25A12, MIF, ALPK3, ASB4, PFN1, SSUH2, MAP2K4, SRPRB, CCNT1, CAP1, KPNB1, CBR1, PSMD13, CDK10, ANAPC5, INTS8, SNRPB2, ATP1A2, RPS6KC1, GEMIN6, KLC1,
ANKRD17, MAP7D1, PDRG1, EIF2B3, EXOSC9, RPL23A, YTHDF2, CAMK2A, CDKN2B, RBM45, TNNT1, AP2S1, ALDH1B1, TAOK2, PRKAG2, CLINT1, HNRNPR, H2AX, KMT5C, PNPLA2, XRN2, CDK13, AREL1, SFPQ, AFF4,
A2M, GAK, ATP2A2, CHD4, CHD8, CCNB1, CBS, TRIP13, EPHA3, SEH1L, HBG2, KBTBD4, PLCB3, KANSL1, OGDH, RPN1, SLC25A11, SMN2, ARFIP1, CLTB, TELO2, PHLDA1, FBXO10, PPIL1, RAB3GAP2,
FBXL12, MACC1, GEMIN4, EIF3C, UBL4A, DCAF7, TEDC1, UACA, CKAP5, IKBKG, UBE3C, HNRNPK, GCN1, RFT1, PCMT1, KHDRBS2, MCM7, F8, POLR1B, WRNIP1, TOMM22, HSP90AA2P, FBXO33, MEPCE, COPA,
ACTN3, UQCRC1, XPO6, SUGT1, HNRNPM, FKBP5, KAT5, RPL35, DCTPP1, APOB, MSH6, EPPK1, SCAF8, AK2, GPR161, KRT4, DDX18, HLA-A, NUDC, ALDH1L2, DYNLL1, CARM1, DOCK5, IDH2, SIRT1,
TSSK1B, CTNNB1, RPS15, GNB2, SEC31A, ZWILCH, ATP1A4, RIPK2, RPL11, KRT16, MAN1B1, TBC1D15, SSB, RNPS1, THOC6, RHOC, CPAP, PNN, PSMA5, AHRR, NR1H3, RIOK1, TMEM109, RPLP0P6, MASP1,
PDE4DIP, CLTC, BABAM1, SKP2, RPL10, RAD21, ESD, NUCLEOLIN, SACK1H, TIMM10, ERBB3, EIF3A, ARID1A, STAT3, GRK6, CNOT3, LDHB, CCNA2, CSNK1A1, TBL1XR1, MYO18A, API5, IPO7, MAP3K1, BTRC,
TIAL1, FN1, MAP1B, ARF4, KLHL6, PRDX5, ARR3, CAMK2G, CREBBP, IP6K2, H1-3, PCCB, TAB1, XPO7, GNB1L, HLA-DRB3, DYNC2H1, DNMT1, SF3B1, TFIP11, HSPA1B, SNRPG, SCYL1, UBA52, CHD1L,
KRT5, FYTTD1, AFG3L2, SERPINA12, H2AC6, SPAG17, CDT1, DECR1, TTC1, EED, MAPK9, CCT8, ASB2, EPN1, KRT13, ARHGEF6, SQOR, STK24, MYOCD, DAZAP1, HNRNPD, HERC4, HNRNPA0, COLGALT1, KRT19,
MED14, GRN, FBXO24, ACTG2, CBR3, SVIL, APBB1IP, MAP3K15, KRT15, GRK7, OPLAH, ACAT1, SMC3, SAMHD1, FBXL18, ANXA4, SMARCE1, PC, HLA-DRB1, PCYOX1, IMMT, UBR5, ABCF3, ACSL3, AFDN,
STRBP, IRF3, KRT10, NR2C2, IARS2, STT3B, FAF2, DGKE, ORC2, AKAP11, YTHDC2, MYDGF, DIAPH3, FBXO40, ABL1, AIP, CHMP4B, ACVR1C, UNC80, PKN1, PAK6, COPB1, CDK18, UFL1, PRKCG,
ARHGAP17, PASK, LGALS7B, SLC1A5, TNK1, PCGF1, DTX3L, ACP1, MYO1C, PRKN, NTRK3, TRAF2, SUCLA2, SMARCA4, TSR1, MAP2K7, C18orf32, PRR14L, STYK1, FSCN1, CCM2L, CDC5L, PXN, DNAJC10, IRGQ,
OTULINL, RSL1D1, ATRX, RPS11, SMARCC2, VTN, MLKL, BUD13, RPL26, RPL27, LYAR, CNBP, MCCC2, OTUD4, CWC15, DDX3X, MRTO4, CYB5R4, POLR2E, FERMT1, ACLY, BUB1, CPSF3, IKBIP, H2BC12,
ATL3, CAPN1, TAOK1, PSMC5, STAB1, CDK7, RPL21, PRDX6, SF3B3, PFN2, COPS3, TUBB2A, TPR, ARHGEF12, MAP3K6, RCC1, ATP5F1B, UBC, SMARCB1, MYO1A, MARVELD2, ITK, RPS10P5, PHLDB3, CACYBP,
TMEM205, PIM2, TFRC, TRIP12, SIPA1L1, MRE11, RPLP2, MARK3, SET, ACTN1, CHD7, MFAP4, ATP5F1A, MCM5, DSG4, SNRPB, HDAC5, SNRPE, HADHA, H1-1, PML, MDN1, SV2A, SRP68, UBAP2L,
DGAT2L7P, RPN2, WASHC5, ADAR, ABL2, EPS8L2, CLK1, CDK5, HMGB1, MERTK, MYLK4, SNRNP200, FLT4, APEX1, PSMB2, H2BC26, IST1, CORO7, NXPE4, GSN, CALML5, NPM1, FANCI, EPB41L2, PPP2R2A,
MATR3, AURKC, ARL2, VSIG8, PDXK, NUDCD3, ISX, TWF1, FIBP, GMPPA, PIK3CA, MLF2, MYO15B, FAM186B, NHLRC1, TSLIG3A, RAVER1, UTRN, ACADVL, PDE4D, PTCD3, TRIM2, RAB33B, PLOD3, ADNP,
RPL37A, PTPN18, RPL36A, EEF1B2, PLK4, PPP5C, ABAT, IGHG1, HEATR3, NSF, GNAS, HNRNPC, FRK, AKAP8, TMEM160, MAPK4, ARF5, FBH1, DNM1, PCNA, KCTD12, DDX47, PHGDH, PPP2R2B, H3C15,
RCBTB1, ALDH3A2, GAN, KTN1, TARS1, ATP5MF, UBE2NL, RUVBL2, PSMC2, KLHL22, CTTN, TTC7A, KRT6C, EPHB1, SERPINB2, SRI, PRKAR1B, FAM162A, GAPVD1, MINK1, PSME2, PPP2CB, SRSF3, MAP3K12, CTSH,
H1-4, SURF4, CORO1C, CDSN, RAB14, DIMT1, NCK2, RPL32, MARCKS, DHX29, PCBP1, PSMD6, RPL35A, ANXA7, EGLN1, PTK2, TFDP3, BMX, S100A14, BAX, TAB2, NDUFS7, GLO1, CCNB2, TEC,
ZNF185, CCT2, PFKP, H2BC9, ERCC6L, NCAPG, CDKN2A, AGO2, CALM1, PSMC1, ZC3HAV1L, TFG, ZBTB4, ADAM28, TMOD3, MGST1, PDHA1, CPSF4, U2SURP, TPM3, ZNF215, SRRM2, PELP1, NTRK2, NAA15,
FLG, RCOR1, TBL2, TNS2, FBXL15, STK3, TUBA1B, EPHB6, TAF1D, IARS1, ARRB1, IGF2R, NIPSNAP1, SMCHD1, LRSAM1, ST6GAL2, TESK2, MAP2K2, DDX19A, HNRNPH1, HNRNPH3, ARPC5L, BRD8, GOLGA2, MCM3,
HACD3, RPS23, PSME3, FAU, FBXO9, CNOT10, GMNN, OXA1L, PSMD3, NUF2, LSM7, MTAP, TUBB1, PRPF8, DNAJB11, YLPM1, TUBA1A, DDX41, CDK9, DLX6, NUP214, MAPK7, HSPA12A, GMFB, FDFT1,
DNAJA2, FBXO3, DOK2, TFAM, H1-2, SAFB, ERLIN1, PHF5A, HSPA7, LUC7L2, IRS4, PRKAG1, CAMK2D, KRT71, DCLK2, H2AC7, TARS2, DHCR7, MEMO1, POLE, LGALS4, ATP4A, ANXA11, NACA, FASTK,
RBM4B, LGALS3BP, POF1B, CDKN2C, LRRC47, RPL10A, RO60, ATP6V1B2, HASPIN, TAF10, B3GNT9, HDAC6, PIH1D1, RPS17, DMAP1, NEB, KCTD8, GABARAP, IQSEC1, FYCO1, S100A9, SRM, QKI, DNAJA3, CPSF7,
TMC1, RBM15, RPL18, PLK1, DNAJC9, NUP50, EZR, GTF3C1, KPNA2, CUL9, EXOC5, STXBP2, PRPF6, SACM1L, PAFAH1B3, DBN1, ECPAS, ITGA4, SIN3A, UBR4, PNCK, CLASP1, LETM1, HK1, HSPA6,
RRBP1, H2AC19, RGS7, MAT2A, ERCC1, ACAD9, TRIM10, WDR62, APRT, CAPRIN1, TCP1, MAP3K7, GUCY2F, TAF15, TUBA3E, PRKCSH, PRXL2A, COXFA4, NEK8, DLX4, FGFR1, ITGB1BP2, MAP4K1, CYC1, PDCD2,
NIBAN1, MKX, HERC2, VPS35, CNOT12, TAOK3, TRUB1, CLTCL1, PKN2, MYBBP1A, LDHA, MTPN, TUBGCP4, PIK3R2, RBM14, NSUN2, MAPK3, SERPINB8, RACGAP1, TMOD4, PSMA6, IDS, SEPTIN9, RUVBL1, MDH2,
MRPS34, MNAT1, PAK1IP1, HNRNPH2, CIRBP, SRSF9, CUL5, AFG2B, CBL, CDK1, KIF5B, G3BP2, HEBP1, TERF1, TF, PRKCH, KIF5A, HNRNPA1, LRRC1, SPIN1, PABPC1, EFTUD2, DNAJA1, RPL31, PSKH2,
ATAD3B, MYL12A, YWHAQ, G6PD, UNC45B, PAK4, AHCY, SRPRA, RNF40, HCLS1, SPECC1, CCT5, NDUFA2, TAF9, PFKFB3, PSIP1, DTD1, NCOR1, EIF4G2, SMC4, FUS, DNAAF2, MTR, MAPK8, FCHSD2,
PPP1R9B, MYH9, FOXD4L6, NCAPH, PIK3CB, RPL29, AIMP2, MACROD1, CAMKMT, FANCD2, HSPB1, ACO2, PON2, STAT2, KLB, CCND2, ATG4B, FBXW5, PDCD1, KIF4A, RAB10, SMARCA2, DYNC1LI1, PTBP3, ACTR3,
RPS6KB1, MOGS, HSPE1, PRDX1, INPP4B, RPS6, THEM6, TEX10, TUBB, EIF2AK2, CSNK1A1L, RPS7, MKNK1, ZNFX1, NIF3L1, PIK3R1, ATR, TAGLN2, SLC25A18, STK4, RPS6KA5, ARPC5, YES1, PRPF38B, PRKCA,
CFTR, HAUS7, POTEF, AP3B1, SNRPD2, NSDHL, RFC1, SLC25A4, KSR1, DARS1, VPS4A, CDCP1, SART1, YBX1, SSR4, STK11, GPS2, KCNA6, TRIM8, MRPS23, PDPK1, ALDH9A1, S100A7, MARCHF9, CDC27,
KLHL10, HTRA1, IGF2BP1, PABPN1, DSP, TOP1, MME, RFX5, KRT3, FBXO6, PHKB, PRP4K, SPECC1L, PLAA, RAB35, HEXIM2, PDIK1L, PTRH2, SCRIB, FLNB, SYNGR1, RPS4X, STAT1, ACTA1, IPO4,
POLR2H, MYH10, BCKDHA, ITPR3, IFIT1, ADCK1, CSK, TESK1, EXOC4, ATF3, TUBGCP3, TUBB6, TRIM37, CENPE, GYG1, S100A11, AAK1, STAG1, CPT1A, MYLK3, VPS54, SERPINB13, ARHGEF2, NAT10, TOX4,
ATAD1, GNA14, FBXW2, HCK, WDR45B, MRPS22, SCO2, AGRN, CLGN, PSMD14, PBRM1, MCMBP, NFIC, NSD2, NTPCR, PSAT1, H2BC5, SYNPO, ZNF638, HNRNPUL1, TTI1, PRKCQ, TNPO1, KRT35, NELFE,
CD4, U2AF2, PSMC3, IFT54, PRH2, DYNC1LI2, AGO4, NISCH, SRP54, CAMKK2, H3C2, TSG101, TINF2, UGDH, CYFIP1, VPS51, SDCBP, COPE, YBEY, ELP1, AKAP9, CSE1L, FLII, GTF2B, RAB1B,
KCNAB1, CNDP2, RBM10, H2AC4, CDK15, LONP1, ATP5ME, EXOC1, AFF1, THOC1, TTK, HBE1, ILK, KIF2C, EIF5A, HNRNPA3, TNFAIP3, MYLK2, LZTS2, ZC3H7B, GATAD2B, HM13, LYN, BSG, TUBB2B,
TRIM28, SND1, LRRC4, POLDIP3, KRT31, RBBP4, ATP5PF, RPL7, PRDM1, KRT78, SLC7A9, CHI3L1, CAVIN1, MYO1F, SRRT, SERPINB4, TOP2A, AKR7A2, MATK, ARAP1, ASB17, HSD17B10, MIOS, PFKM, RRS1,
EHMT1, H3-4, PSMD4, DNAJB8, RPS6KL1, RPS27, JAK1, MRPS28, DDX4, DPF2, NAPA, RAB7A, DCTN2, CAMK2B, SENP3, CAPZB, ACVR1, SNRPA, PTMA, TNRC6B, KEAP1, MYG1, DDR2, DOK1, MMP2,
UBA7, RBBP7, ATP1A3, GEMIN2, BRD2, MAP3K8, SEC22B, KLHL34, SHMT2, RPL17, NUP188, ERO1A, RAD50, SNRPD1, HARS1, TRIM21, NDUFAF4, PRKD1, CCND3, THAP1, SPEG, AQR, COX6C, LRWD1, CAMK4,
IQCB1, EIF3G, LYZ, HK2, XPO1, PIP, NOMO3, STBD1, STIP1, FBXO4, VIM, MAPK6, OFD1, HSPD1, SLC25A24, PPIB, UBE2C, NQO2, FBXO38, PAICS, KYAT3, CYRIB, PSMB4, FGFR4, M6PR,
ZRANB2, RBM12B, UQCRC2, HIPK4, PRPH, PAK5, WDR26, RPL7L1, LRRC15, BLK, LRRC8C, PKDREJ, FKBP8, TRADD, NAA10, GTF2E2, ACD, ENO2, ESYT1, SYNE2, RPS27L, USP7, DAD1, NUDT1, PIGK,
NVL, STMN1, PYGB, PRRC2C, VARS1, DOCK2, TLK2, CDKN1B, HIC2, VAV3, INTS12, ERGIC3, ATP5MG, INTS3, KRT33B, KRT77, STON2, MPP2, RPF2, ARG1, ANKMY2, DLD, CCT4

Link: http://www.ncbi.nlm.nih.gov/gene/3326
